microRNA set: Heparan sulfate/heparin (HS-GAG) metabolism
Species: Homo sapiens
Database: miEAA, miRPathDB Reactome mature

microRNAs (2):
hsa-miR-190a-5p, hsa-miR-941
